positive regulation of signaling receptor activity
Mus musculus, miEAA, miRPathDB GO Biological process mature

microRNAs (12):
mmu-miR-582-5p, mmu-miR-3078-5p, mmu-miR-532-5p, mmu-miR-23a-3p, mmu-miR-449c-5p, mmu-miR-34c-5p, mmu-miR-23b-3p, mmu-miR-135b-5p, mmu-miR-511-5p, mmu-miR-449b, mmu-miR-449a-5p, mmu-miR-135a-5p
